CH25H
Homo sapiens, Harmonizome dataset Pathway Commons Protein-Protein Interactions

cholesterol 25-hydroxylase. This is an intronless gene that is involved in cholesterol and lipid metabolism. The encoded protein is a membrane protein and contains clusters of histidine residues essential for catalytic activity. Unlike most other sterol hydroxylases, this enzyme is a member of a small family of enzymes that utilize diiron cofactors to catalyze the hydroxylation of hydrophobic substrates. [provided by RefSeq, Jul 2008] (NCBI Entrez Gene Database, 9023)

Link: http://www.ncbi.nlm.nih.gov/gene/9023
Set type: interacting protein
Association: protein-protein associations from low-throughput or high-throughput protein-protein interaction data
Measurement: association by data aggregation

Genes (4):
- E2F1 (E2F transcription factor 1)
- MAX (MYC associated transcriptional regulator X)
- MYC (MYC proto-oncogene, bHLH transcription factor)
- ONECUT1 (one cut homeobox 1)
